Organism: Rattus norvegicus
Source: Reactome, Enrichment Map gene sets
Note: members projected from human orthologs

Genes (30):
- Myh6 (myosin heavy chain 6)
- Tnni2 (troponin I2, fast skeletal type)
- Vim (vimentin)
- Dmd (dystrophin)
- Tmod2 (tropomodulin 2)
- Myl4 (myosin, light chain 4)
- Actn3 (actinin alpha 3)
- Myl1 (myosin, light chain 1)
- Tmod1 (tropomodulin 1)
- Actn2 (actinin alpha 2)
- Tcap (titin-cap)
- Des (desmin)
- Myl2 (myosin light chain 2)
- Tnnt3 (troponin T3, fast skeletal type)
- Tnnt2 (troponin T2, cardiac type)
- Neb (nebulin)
- Tpm4 (tropomyosin 4)
- Tnnc2 (troponin C2, fast skeletal type)
- Tmod3 (tropomodulin 3)
- Myl3 (myosin light chain 3)
- Tpm2 (tropomyosin 2)
- Mybpc2 (myosin binding protein C2)
- Tnnt1 (troponin T1, slow skeletal type)
- Tpm1 (tropomyosin 1)
- Mybpc3 (myosin binding protein C3)
- Tnnc1 (troponin C1, slow skeletal and cardiac type)
- Myh3 (myosin heavy chain 3)
- Tnni3 (troponin I3, cardiac type)
- Tnni1 (troponin I1, slow skeletal type)
- Tmod4 (tropomodulin 4)

Pathway: Striated Muscle Contraction
Identifier: 10185407
